# oocyte/zygote/embryo maturation arrest 20

Organism: Homo sapiens
Source: Rat Genome Database disease ontology annotations
Evidence codes: IAGP association of genotype and phenotype

An oocyte/zygote/embryo maturation arrest that is characterized by early embryonic arrest with fragmentation and that has material basis in homozygous or compound heterozygous mutation in the MOS gene on chromosome 8q12.1.

Genes annotated directly (1):
- MOS (MOS proto-oncogene, serine/threonine kinase): IAGP from ClinVar; IAGP from OMIM; IAGP from ClinVar PMID:25741868

Identifier: DOID:0061322
Synonyms: OZEMA20
Parent terms: is a autosomal recessive disease; is a oocyte/zygote/embryo maturation arrest; is a Female Infertility
